THAP11 20581084 ChIP-Seq MESCs Mouse
Mus musculus, Enrichr library ChEA 2022

Study: PMID:20581084
Set type: target genes near binding peaks of a transcription factor in ChIP experiments
Resource: https://maayanlab.cloud/chea3/

Genes (577):
Aak1, Aamp, Abcb8, Abcc5, Abcd4, Abce1, Abcf2, Abhd8, Ablim2, Acad8, Acadvl, Acly, Acp2, Adam22, Ahcy, Ahdc1, Alg14, Alkbh8, Amt, Anapc10, Ankra2, Ap2m1, Ap2s1, Arhgap19, Arl10,
Armc6, Armc8, Arsk, Arv1, Asxl1, Atf4, Atg4c, Atp13a2, Atp6v1d, Atp6v1f, Atpaf2, Aup1, Azi2, B3galnt2, Bace1, Banf1, Banp, Bckdk, Bcl2l12, Bcs1l, Bet1, Bicd2, Birc6, Brca1, Brd3,
Btf3l4, Btrc, Bub3, Cacybp, Calcoco1, Cant1, Cbll1, Cbx1, Cc2d1a, Ccdc126, Ccdc18, Ccdc90b, Ccpg1, Cct4, Cct7, Cdc25a, Cdc26, Cdc34, Cdca3, Cdca8, Cdipt, Cdk5, Cdk8, Cenpt, Cep164,
Cep170, Cfl1, Chchd3, Chchd4, Chchd6, Chmp4b, Chordc1, Cic, Clcn7, Cldn12, Cldnd1, Clk3, Clpp, Clspn, Cmas, Cnih4, Cnot4, Cnot8, Cntd1, Cntf, Cog8, Commd5, Commd9, Cope, Cops4,
Cops8, Coq10a, Cox7c, Cpap, Cpeb3, Cpox, Creb3, Crebl2, Crtc2, Cryzl1, Csde1, Csnk2b, Ctdp1, Ctf1, Ctns, Ctsb, Cyb561d2, Dad1, Dazap1, Ddx19a, Ddx23, Ddx31, Ddx46, Ddx47, Ddx49,
Dennd1a, Derl1, Dffa, Dgat1, Dhx33, Dhx8, Dis3, Dnajb12, Dnajc17, Dnajc18, Dnajc7, Dnm1, Dnm1l, Dnmt1, Dpm2, Dpysl5, Drg2, Dym, Dync1h1, Dync1i2, Dync2li1, Ecd, Eif2b4, Eif2s1, Eif2s2,
Eif4e, Eny2, Ercc1, Espl1, Etfdh, Ewsr1, Exo1, Exoc4, Exoc8, Fancg, Fbf1, Fbxo46, Fbxw11, Fbxw8, Fem1a, Fgd6, Fgfr1, Fntb, Foxa3, Fsd1, Fto, Fyco1, Fyttd1, Gab1, Gabpa,
Gemin6, Gins3, Glg1, Gmppa, Gmpr2, Gosr1, Got2, Gpd1l, Gpr108, Gpt2, Gsk3a, Gspt1, Gstz1, Gtf2e1, Gtf2h4, Gtf2i, Gtf3c4, Gtpbp2, Gtse1, Hcfc1r1, Hexim1, Hexim2, Hif1an, Higd2a, Hirip3,
Hmbox1, Hp1bp3, Hsd17b4, Htra2, Ifrd1, Ifrd2, Ift20, Ift88, Ilk, Immt, Ing1, Ing3, Inpp5b, Inpp5f, Invs, Ipo13, Iqgap3, Irf2bp1, Irf3, Itpr1, Itsn1, Jarid2, Josd2, Jrk, Jtb,
Katnal1, Kbtbd7, Kctd17, Kctd5, Kif13b, Kif2c, Kif3c, Kif5c, Klhdc4, Klhl28, Kpna3, Krr1, Ksr1, L3mbtl2, Lcorl, Letm1, Lmbrd2, Lmnb2, Lsm10, Lztr1, M6pr, Maf1, Map2k5, Map2k6, Map3k10,
Max, Pcm1, Mcm3ap, Mdh1, Me2, Med4, Men1, Mettl8, Mfn2, Mib2, Mitf, Mmachc, Mocs1, Morf4l1, Mrpl19, Mrpl32, Mrpl34, Mrpl44, Mrpl50, Mrpl54, Mrps22, Mrps25, Mrps33, Mtmr6, Mtr,
Mxi1, Myl6b, Mynn, Napb, Nbr1, Ncln, Ndrg3, Ndufa3, Ndufb2, Ndufb7, Ndufs6, Ndufs7, Ndufv1, Necap2, Nedd8, Nek4, Nfkbib, Nfxl1, Nip7, Nkiras1, Nle1, Nme1, Nmt1, Nomo1, Npl,
Nr1d1, Nr6a1, Nudcd1, Nudcd3, Nup133, Nup153, Nup54, Nup88, Nutf2, Opa1, Ormdl3, Otud4, Pa2g4, Pabpc1, Pank3, Pank4, Papola, Pask, Pcbp2, Pcgf6, Pcnp, Pdcd10, Pde4dip, Pde6d, Pdia5,
Peli1, Pemt, Pex26, Pgm2l1, Phactr4, Phf12, Phf13, Phf23, Pigc, Pigo, Pik3r2, Plaa, Pld3, Plekha1, Pnkd, Poldip3, Polq, Pomt1, Pomt2, Pop1, Ppcdc, Ppme1, Ppp1r12b, Ppp1r12c, Ppp1r3c,
Ppp1r7, Ppp2r5b, Ppp6c, Pprc1, Prcc, Prim1, Prkab2, Prmt6, Prpf19, Prpf4, Prpf8, Psenen, Psma2, Psmb1, Psmb3, Psmd11, Ptdss2, Ptpn23, Purg, R3hdm1, Rab1b, Rab30, Rab33b, Rab3c, Rab8b,
Rabl3, Rad1, Rad18, Rangap1, Rbbp9, Rbl2, Rbm38, Rbm6, Rdh13, Rdh14, Rexo2, Rexo4, Rhbdd2, Rhbdd3, Ric8b, Rnaseh2a, Rnf10, Rnf121, Rnf185, Rnf44, Rnmt, Rpia, Rpl15, Rpl18, Rpl23a,
Rpl26, Rpl36, Rpl7l1, Rplp2, Rpp21, Rps12, Rps18, Rps19bp1, Rps20, Rps23, Rps26, Rps27a, Rps27l, Rps3, Rsbn1, Rttn, Samd12, Scrib, Sdccag8, Sec11c, Sec61a1, Serbp1, Serpini1, Sertad3, Sesn1,
Setd1a, Setmar, Sf3a1, Sap130, Sfxn5, Sh3bgrl2, Sharpin, Shmt2, Sirt2, Skp2, Slc12a6, Slc25a19, Slc27a1, Slc31a2, Slc35b2, Slc35b4, Slc9a1, Slc9a8, Slc9d1, Smarcd1, Smndc1, Smpd3, Smug1, Snapc3, Snrpa,
Snx16, Snx17, Snx27, Snx3, Spcs2, Specc1, Sphk2, Srprb, Ssu72, St3gal2, Stau1, Stk10, Stk25, Stmn1, Stoml2, Strn, Stx16, Suclg1, Supv3l1, Syt3, Tacc3, Taf6, Tarbp2, Tbc1d7, Tbpl1,
Tbx6, Tcea2, Tcof1, Terf2, Tfb2m, Tfip11, Thap11, Thap2, Thoc6, Thrap3, Thumpd3, Thyn1, Tial1, Timm10, Timm13, Timm22, Tle4, Tln1, Tmed4, Tmed5, Tmed9, Tmem102, Tmem11, Tmem115, Tmem129,
Tmem138, Tmem147, Tmem43, Tmem59, Tmem63b, Tmem74, Tmod3, Tmtc3, Tnfaip1, Tomm20, Tor1aip1, Tor2a, Tpr, Trap1, Trappc3, Trim23, Trim41, Trip4, Trub1, Tssc4, Ttbk2, Ttc13, Tufm, Tut1, Txndc12,
U2af1l4, Ube2d1, Ube2n, Ubl3, Ublcp1, Ubqln4, Uchl5, Uckl1, Unk, Usp48, Usp5, Uspl1, Utp15, Vezt, Vps25, Vps52, Vrk1, Vti1b, Wasf1, Wbp2, Wdr70, Wdtc1, Wnk1, Wrn, Wrnip1,
Xkr8, Xpot, Rad51, Xrn1, Ywhae, Ywhag, Zbtb7a, Zc3h11a, Zcchc4, Zcchc7, Zcchc8, Zcwpw1, Zfhx2, Zfp1, Zfp28, Zfp41, Zfp82, Zfp91, Zfr, Zfyve1, Zfyve19, Zfyve28, Zkscan3, Zmat5, Zranb3,
Zscan22, Zw10
